AMP binding
Homo sapiens, Harmonizome dataset GO Molecular Function Annotations 2023

Interacting selectively and non-covalently with AMP, adenosine monophosphate. (Gene Ontology, GO_0016208)

Link: http://amigo.geneontology.org/amigo/term/GO:0016208
Set type: molecular function
Association: gene-molecular function associations from curated gene annotations
Measurement: association by literature curation

Genes (11):
FBP1, PFKM, PFKP, PFKL, MPPED2, PYGL, PRKAG1, CFAP45, ACSS2, AK8, APRT
